Organism: Homo sapiens
Source: Probes & Drugs

Targets (14):
- AURKA (aurora kinase A): biochemical pActivity 5.89
- MAPK1 (mitogen-activated protein kinase 1): biochemical pActivity 6.5
- MUSK (muscle associated receptor tyrosine kinase): biochemical pActivity 6.16
- MAP2K1 (mitogen-activated protein kinase kinase 1): biochemical pActivity 7.24
- MELK (maternal embryonic leucine zipper kinase): biochemical pActivity 6.8
- AURKB (aurora kinase B): biochemical pActivity 5.83
- INCENP (inner centromere protein): biochemical pActivity 5.83
- CYP3A4 (cytochrome P450 family 3 subfamily A member 4): biochemical pActivity 5.87
- MAP2K2 (mitogen-activated protein kinase kinase 2): biochemical pActivity 7.24
- RET (ret proto-oncogene): biochemical pActivity 6.55
- TTK (TTK protein kinase): biochemical pActivity 8.57; cellular pActivity 7.85
- MAPK10 (mitogen-activated protein kinase 10): biochemical pActivity 7.17
- PLK4 (polo like kinase 4): biochemical pActivity 6.89
- KIT (KIT proto-oncogene, receptor tyrosine kinase): biochemical pActivity 6.31

Compound: PD080698
